X-Linked Lymphoproliferative Disorder
Homo sapiens, DisGeNET, curated associations

UMLS: C0549463
Class: Neoplastic Process

Associated genes (4):
- SH2D1A (SH2 domain containing 1A): score 1.00; CTD, GENOMICS_ENGLAND, ORPHANET, UNIPROT; 14 papers
- IL17A (interleukin 17A): score 0.51; CTD, GENOMICS_ENGLAND; 1 papers
- XIAP (X-linked inhibitor of apoptosis): score 0.40; CTD; 0 papers
- IFNG (interferon gamma): score 0.33; CTD; 1 papers
